gga-miR-132c-3p
Gallus gallus, miRDB v6.0

Method: targets predicted by MirTarget, scored from 50 to 100; a score above 80 is most likely real

Predicted targets, score 80 to 90 (18):
TAAR1, SLC35G1, LSM11, REEP5, SLC30A7, KCNQ3, LONRF3, TC2N, FYTTD1, HNRNPLL, HEXDC, LOC107053246, OSBPL6, C18orf32, GFPT1, AMACR, CGRRF1, PPP3CA

Predicted targets, score 90 to 100 (8):
- NTRK2 (neurotrophic receptor tyrosine kinase 2)
- CPEB2 (cytoplasmic polyadenylation element binding protein 2)
- GTF2H5 (general transcription factor IIH subunit 5)
- HPRT1 (hypoxanthine phosphoribosyltransferase 1)
- SRD5A1 (steroid-5-alpha-reductase, alpha polypeptide 1 (3-oxo-5 alpha-steroid delta 4-dehydrogenase alpha 1))
- CERT1 (ceramide transporter 1)
- CCNYL1 (cyclin Y like 1)
- BIRC6 (baculoviral IAP repeat containing 6)

Transcript models since retired from RefSeq, score 80 or more (10):
- XM_015288398
- XM_015283765
- XM_015283761
- XM_422352
- XM_015291632
- XM_015283763
- XM_015280413
- XM_015283762
- XM_015287772
- XM_015280412
